Gene list: pinocytosis
Species: Homo sapiens
Database: Harmonizome dataset GO Biological Process Annotations 2023
Description: An endocytosis process that results in the uptake of liquid material by cells from their external environment; literally 'cell drinking'. Liquid is enclosed in vesicles, called pinosomes, formed by invagination of the plasma membrane. (Gene Ontology, GO_0006907)
Link: http://amigo.geneontology.org/amigo/term/GO_0006907
Set type: biological process
Association: gene-biological process associations from curated gene annotations
Measurement: association by literature curation

Genes (10):
RAB34, SNX33, MAPKAPK3, AHSG, PPT1, SNX5, CARMIL1, MAPKAPK2, DOCK2, PYCARD
